Severe infection
Homo sapiens, Human Phenotype Ontology gene annotations

A type of infection that is regarded as a sign of a pathological susceptibility to infection because of unusual severity or intensity of the infection.

Identifier: HP:0032169
Synonyms: Unusual course of infection
Parent terms: is a Unusual infection
Child terms with annotated genes: Persistent human papillomavirus infection (3); Severe viral infection (37); Persistent viremia (24); Viral encephalitis (13)

Genes with this phenotype in their diseases (15):
- BCL11A (BCL11 transcription factor A): Hereditary persistence of fetal hemoglobin-sickle cell disease syndrome (ORPHA:251380, occasional)
- COPZ1 (coat protein complex I subunit zeta 1): severe congenital neutropenia 12 (OMIM:621439, 3/3)
- CXCR2 (C-X-C motif chemokine receptor 2): WHIM syndrome 2 (OMIM:619407, 2/4)
- ELANE (elastase, neutrophil expressed): Cyclic neutropenia (ORPHA:2686, very rare)
- FCGR3B (Fc gamma receptor IIIb): Neonatal alloimmune neutropenia (ORPHA:464370, frequent)
- FOXN1 (forkhead box N1): T-cell immunodeficiency with thymic aplasia (ORPHA:83471, frequent)
- FOXP3 (forkhead box P3): immune dysregulation-polyendocrinopathy-enteropathy-X-linked syndrome (OMIM:304790, 41/88)
- HBB (hemoglobin subunit beta): Hereditary persistence of fetal hemoglobin-sickle cell disease syndrome (ORPHA:251380, occasional)
- HBG1 (hemoglobin subunit gamma 1): Hereditary persistence of fetal hemoglobin-sickle cell disease syndrome (ORPHA:251380, occasional)
- HBG2 (hemoglobin subunit gamma 2): Hereditary persistence of fetal hemoglobin-sickle cell disease syndrome (ORPHA:251380, occasional)
- IGHG2 (immunoglobulin heavy constant gamma 2 (G2m marker)): Recurrent infections associated with rare immunoglobulin isotypes deficiency (ORPHA:183675, frequent)
- IGKC (immunoglobulin kappa constant): Recurrent infections associated with rare immunoglobulin isotypes deficiency (ORPHA:183675, frequent)
- KLF1 (KLF transcription factor 1): Hereditary persistence of fetal hemoglobin-sickle cell disease syndrome (ORPHA:251380, occasional)
- MECP2 (methyl-CpG binding protein 2): intellectual developmental disorder, X-linked, syndromic, Lubs type (OMIM:300260, 5/5)
- PRPS1 (phosphoribosyl pyrophosphate synthetase 1): Lethal ataxia with deafness and optic atrophy (ORPHA:1187, very frequent)

Further genes annotated to more specific terms (65):
- IRF7 (interferon regulatory factor 7)
- TNFRSF9 (TNF receptor superfamily member 9)
- CD27 (CD27 molecule)
- IRF3 (interferon regulatory factor 3)
- TET2 (tet methylcytosine dioxygenase 2)
- CD3D (CD3 delta subunit of T-cell receptor complex)
- BLM (BLM RecQ like helicase)
- PRKCD (protein kinase C delta)
- NCKAP1L (NCK associated protein 1 like)
- SH2D1A (SH2 domain containing 1A)
- IL2RB (interleukin 2 receptor subunit beta)
- CD28 (CD28 molecule)
- RAC2 (Rac family small GTPase 2)
- HYOU1 (hypoxia up-regulated 1)
- LAT (linker for activation of T cells)
- TICAM1 (TIR domain containing adaptor molecule 1)
- CD40LG (CD40 ligand)
- DOCK8 (dedicator of cytokinesis 8)
- TRAC (T cell receptor alpha constant)
- SASH3 (SAM and SH3 domain containing 3)
- IL7 (interleukin 7)
- STAT5B (signal transducer and activator of transcription 5B)
- DEF6 (DEF6 guanine nucleotide exchange factor)
- PGM3 (phosphoglucomutase 3)
- IL2RA (interleukin 2 receptor subunit alpha)
- DBR1 (debranching RNA lariats 1)
- MAGT1 (magnesium transporter 1)
- ZNFX1 (zinc finger NFX1-type containing 1)
- DNASE2 (deoxyribonuclease 2, lysosomal)
- UNC93B1 (unc-93B1 regulator of TLR signaling)
- IKBKG (inhibitor of nuclear factor kappa B kinase regulatory subunit gamma)
- IL27RA (interleukin 27 receptor subunit alpha)
- TLR7 (toll like receptor 7)
- FLT3LG (fms related receptor tyrosine kinase 3 ligand)
- TOM1 (target of myb1 membrane trafficking protein)
- IKZF2 (IKAROS family zinc finger 2)
- STAT2 (signal transducer and activator of transcription 2)
- IRF4 (interferon regulatory factor 4)
- TGFB1 (transforming growth factor beta 1)
- CD70 (CD70 molecule)
- DOCK2 (dedicator of cytokinesis 2)
- CTPS1 (CTP synthase 1)
- MCM10 (minichromosome maintenance 10 replication initiation factor)
- RAG1 (recombination activating 1)
- IARS2 (isoleucyl-tRNA synthetase 2, mitochondrial)
- TMC8 (transmembrane channel like 8)
- PIK3CD (phosphatidylinositol-4,5-bisphosphate 3-kinase catalytic subunit delta)
- NFKBIA (NFKB inhibitor alpha)
- ITK (IL2 inducible T cell kinase)
- FCGR3A (Fc gamma receptor IIIa)
- TPP2 (tripeptidyl peptidase 2)
- ADORA2A (adenosine A2a receptor)
- TLR3 (toll like receptor 3)
- TBK1 (TANK binding kinase 1)
- REL (REL proto-oncogene, NF-kB subunit)
- DMRT2 (doublesex and mab-3 related transcription factor 2)
- TRAF3 (TNF receptor associated factor 3)
- XIAP (X-linked inhibitor of apoptosis)
- SNORA31 (small nucleolar RNA, H/ACA box 31)
- STAT1 (signal transducer and activator of transcription 1)
- IKZF3 (IKAROS family zinc finger 3)
- CARD11 (caspase recruitment domain family member 11)
- ITPR3 (inositol 1,4,5-trisphosphate receptor type 3)
- PIK3R1 (phosphoinositide-3-kinase regulatory subunit 1)
- STK4 (serine/threonine kinase 4)
